# Singlet-9 iModulon

Organism: Pseudomonas aeruginosa PAO1
Source: iModulonDB, dataset precise411
Method: independent component analysis of an RNA expression compendium
Expression variance explained: 0.09%

Member genes:
- PA3411: hypothetical protein

Category: Singlet
